Organism: Homo sapiens
Source: UniBind robust binding sites (part 6 of 10)
Method: ChIP-seq peaks with a well-placed motif match, within 1000 bases of a transcription start site; from most of the collection's experiments

Genes with a site, most supported first, continued:
CCNO, CCNO-DT, ANKRD55-AS1, ANKRD55, ENSG00000248727, ENSG00000250961, NDUFB4P2, SMIM15, ENSG00000251279, LINC03122, RPL35AP14, LRRC70, NLN, AC024581.1, ENSG00000253801, AC093278.2, ENSG00000249085, FCHO2, ENSG00000272081, ENSG00000248942, LINC01333, HMGCR, AC008897.2, ENSG00000254310, SERINC5,
ENSG00000288741, SSBP2, LINC03195, VCAN, MIR4280, ENSG00000289462, ARRDC3-AS1, ARRDC3, ENSG00000250049, RHOBTB3, GGCTP1, RGMB, EPB41L4A-AS3, REEP5, LOC124900192, CSNK1G3, ENSG00000288766, LINC02240, ENSG00000248752, ENSG00000250603, CHSY3, ENSG00000280104, TCF7, UBE2B, ENSG00000279469,
JADE2, MACROH2A1, AC026691.1, VTRNA2-1, Vault-3, HNRNPA0, AC113382.2, CYSTM1, PCDHA4, PCDHB6, RELL2, HDAC3, AC005740.4, GNPDA1, RBM27, RBM27-POU4F3, SH3TC2, MIR584, SH3TC2-DT, HMGXB3, TIGD6, CAMK2A, SPARC, MED7, UBLCP1,
ENSG00000288764, WWC1, AC110011.1, STC2, LINC01411, FGFR4, MXD3, LMAN2, GRK6, NHP2, ENSG00000289726, HMGB3P22, MGAT4B, TBC1D9B, GFPT2, ENSG00000250222, FOXC1, AL391422.2, AL391422.3, PRP4K, AL138831.1, ECI2, AL136309.4, RPP40, ENSG00000279368,
RREB1, GCNT2P1, SMIM13, ENSG00000217078, SOX4, MRS2, H2BP5, H4C6, H2BC11, ENSG00000176933, ENSG00000251608, AL645939.4, ENSG00000270896, PPP1R11, ENSG00000270604, GTF2H4, ENSG00000288473, PRRC2A, ENSG00000289375, MIR6834, MIR3934, ENSG00000288879, ILRUN-AS1, ARMC12, ENSG00000232909,
CLPSL1, SRSF3, PIM1, BTBD9, SAYSD1, XPO5, POLH, AL136131.2, SUPT3H, CYP39A1, SLC25A27, RN7SKP116, PTCHD4, AL353138.1, SMAP1, LINC00472, KCNQ5, LOC101928516, BCKDHB, DOP1A, GPR63, RNA5SP211, MTRES1, BEND3, RPF2,
SLC60A2, SLC60A2-DT, ENSG00000237234, LINC02880, TSPYL4, CALHM6, ENSG00000225549, HINT3, AL034349.1, ARFGEF3, REPS1, HECA, PEX3, ADAT2, EPM2A, AL023806.1, ADGB, AL445123.1, ENSG00000217824, RAET1G, ZBTB2, CCDC170, ENSG00000289830, AL355297.3, ZDHHC14,
EZR-AS1, ACAT2, SOD2-OT1, MRPL18, TCP1, PACRG, PRKN, AL590302.1, MPC1, ENSG00000261420, ENSG00000249141, ENSG00000226445, LINC03014, LINC03015, SUN1, ADAP1, GPER1, INTS1, MAFK, AC073316.1, ENSG00000188365, AC093620.1, ENSG00000290091, ENSG00000235944, ENSG00000291099,
BZW2, ENSG00000223866, NUP42, TRA2A, CCDC126, LOC100506236, HOXA4, HIBADH, ENSG00000234336, MIR550A1, MIR550B1, MINDY4, AQP1, AVL9, ENSG00000290087, TRGV5, RALA, AC004837.4, INHBA-AS1, ENSG00000290065, AC005537.1, LOC730338, LINC03211, IKZF1, EGFR,
SUMF2, ENSG00000232727, LINC03006, ENSG00000272693, RABGEF1P1, STX1A, LAT2, ENSG00000227038, ENSG00000289059, UPK3B, ENSG00000233491, CROT, TP53TG1, ENSG00000273623, ENSG00000276185, ABCB1, FZD1, ANKIB1, KRIT1, ENSG00000285953, ENSG00000289027, FAM133B, GNGT1, GNG11, ASNS,
TECPR1, TRRAP, ZNF789, ZKSCAN5, NYAP1, CLDN15, FIS1, ENSG00000290830, NFE4, ENSG00000235354, LINC01393, CAV2, RNA5SP239, HYAL4, ZNF800, IMPDH1, ENSG00000273270, SSMEM1, LINC00513, MKLN1-AS, PTN, DGKI, ENSG00000289438, ATP6V0A4, TRBV7-2,
TRBV8-1, MIR6892, ENSG00000213210, LOC155060, ZNF777, GIMAP1, GIMAP1-GIMAP5, LOC128092247, ABCF2, ABCF2-H2BK1, WDR86, HTR5A, RBM33, RBM33-DT, AC009403.2, NCAPG2, ESYT2, ERICH1, AGPAT5, ENSG00000249898, ENSG00000269954, ENSG00000255144, SLC7A2, FGF17, HR,
SORBS3, TNFRSF10A, TNFRSF10A-DT, ENSG00000253390, STC1, PSME2P5, MIR6843, PBK, LOC100130612, PNOC, RBPMS, RBPMS-AS1, WRN, PURG, ERLIN2, LOC102723701, NSD3, AC087623.2, GPAT4, LINC02947, LOC105375840, AC022679.2, XKR4-AS1, RPL37P6, RAB2A,
ENSG00000251396, ASPH, CYP7B1, AC104232.3, AC111149.1, RNU6-1300P, CASC9, LOC124901966, LOC101926956, DPY19L4, CCNE2, SDC2, COX6C, AC105328.1, ENSG00000253666, SLEAR, NACA4P, ENSG00000250684, LINC03084, ZFPM2, EXT1, ENPP2, ZHX2, ENSG00000272384, TBC1D31,
LOC101927588, MTSS1, RNVU1-32, AC100822.1, ENSG00000289316, THEM6, LNCOC1, LY6E, ENSG00000247317, PUF60, ENSG00000287222, CPSF1, AC233992.3, KIFC2, ZNF251, ZNF34, ZNF7, ZNF250, CDC37L1, CDC37L1-DT, LOC105375971, LINC01235, LOC105375977, BNC2-AS1, HACD4,
MIR31HG, CDKN2A, IFT74-AS1, AL589642.2, AQP7, LOC105376020, SUGT1P1, AL356489.1, UBAP1, FAM219A, DNAI1, LOC100420114, RNU4-53P, LERFS, ENSG00000232815, ENTREP1, APBA1, AL162412.1, CEMIP2, ENSG00000236862, OSTF1, LINC02893, AL390791.1, LINC01508, MIRLET7F1,
MIRLET7A1, LOC112268039, CTSV, MIR1302-8, TBC1D2, NR4A3, PLPPR1, TMEM38B, ZNF462, RNA5SP293, AL157829.1, RAB14, AL162424.1, ZBTB6, DENND1A, LOC613206, PSMB7, ZNF79, DPM2, AL360268.1, DNM1, SLC27A4, SPTAN1, LOC101929270, DYNC2I2,
AL391056.2, LOC128092248, NUP214, POMT1, REXO4, GPSM1, CARD9, ENSG00000289701, AGPAT2, AJM1, MIR3621, BX255925.1, ENSG00000228459, RNU6-800P, MSL3, BMX, CA5BP1, CA5B, ENSG00000226536, TMEM47, RPGR, AL592164.1, RP2, ELK1, RPL7P57,
TBC1D25, WDR13, AC231533.1, PLP2, ENSG00000286181, ENSG00000290184, FAM156A, EFNB1, IGBP1, ZMYM3, PIN4, RLIM, FGF16, MAGT1, TSPAN6, ZMAT1, LL0XNC01-250H12.3, MORF4L2, ENSG00000231154, FAM199X, PSMD10, LONRF3, MCTS1, C1GALT1C1, ZDHHC9,
SLC25A14, HS6ST2, MIR450A1, MIR450B, PABIR2, RTL8A, VGLL1, ARHGEF6, HMGB3, TREX2, HAUS7, FUNDC2, ENSG00000224978, ZFY, DDX3Y, NLGN4Y, MTND2P28, MTND1P23, PLEKHN1, MIR429, AL390719.2, AL162741.1, ENSG00000287828, ICMT, ICMT-DT,
NOL9, TAS1R1, ZBTB48, RPL37P9, ENSG00000270330, ENSG00000232848, RNU1-7P, SPSB1, RNA5SP40, MTOR, FBXO2, FBXO44, TNFRSF8, FHAD1, ENSG00000235084, ENSG00000224321, ENSG00000186301, LOC124903871, ENSG00000289402, RAP1GAP, ENSG00000289014, MDS2, RHCE, MACO1, MIR3917,
GPATCH3, WDTC1, ENSG00000224311, FAM76A, AL020997.5, IQCC, ENSG00000224066, ENSG00000290045, AK2, PHC2, ENSG00000233246, ZSCAN20, INPP5B, AL354702.2, ENSG00000235549, ZFP69, YBX1, ENSG00000285728, CLDN19, AL139289.3, HYI, HYI-AS1, ARTN, ATP6V0B, SLC6A9,
RNU5F-1, EIF2B3, NASP, ENSG00000289407, P3R3URF, P3R3URF-PIK3R3, LRRC41, UQCRH, CYP4A11, RNF11, TUT4, ENSG00000233664, ZYG11A, LRP8, GLIS1, AC096536.2, ENSG00000233203, MIR4422HG, ENSG00000260971, TM2D1, RNU6-1177P, MIR1262, CTH, AK5, NEXN-AS1,
ADGRL4, ENSG00000271576, CTBS, ENSG00000284882, SSX2IP, LINC02801, LINC01364, LOC105378842, SNORD21, GCLM, TLCD4, AL683887.1, PALMD, ENSG00000226822, ENSG00000228076, CLCC1, SORT1, DENND2D, C1orf162, WNT2B, DENND2C, CSDE1, LOC100287840, VTCN1, SPAG17,
NOTCH2, ENSG00000290121, LINC01145, TXNIP, ENSG00000287978, LOC128071544, NOTCH2NLB, H2BC18, H2BC21, TARS2, ADAMTSL4, RN7SL473P, ENSA, LOC112268239, PRUNE1, RNY4P25, SNX27, S100A7, AL162591.2, TDRD10, SHE, ADAM15, EFNA4, EFNA4-EFNA3, TRIM46,
KRTCAP2, THBS3, HCN3, AL353807.2, RIT1, ENSG00000289593, METTL25B, ISG20L2, ENSG00000225670, OR10J6P, LY9, ENSG00000232879, TOMM40L, PBX1, BLZF1, NME7, SLC19A2, Z99572.1, FMO6P, METTL13, ENSG00000270084, RC3H1, RC3H1-DT, FAM20B, ENSG00000232750,
ENSG00000290066, BRINP3, BRINP3-DT, DENND1B, C1orf53, ASCL5, TNNT2, PHLDA3, CSRP1-AS1, TIMM17A, ARL8A, PPP1R12B, PPFIA4, ETNK2, SLC60A1, SLC41A1, ENSG00000286619, SLC26A9, AL713965.1, RAB7B, MIR6769B, MAPKAPK2, IL19, C1orf116, ENSG00000224260,
NEK2, PPP2R5A, FLVCR1, FLVCR1-DT, RRP15, LINC02869, HHIPL2, ENAH, ENSG00000289602, ENSG00000272562, ENSG00000278180, AL353593.3, RPL23AP15, GALNT2, PGBD5, LOC124904544, FAM89A, DISC1, SIPA1L2, NTPCR, PCNX2, ENSG00000251508, AL160408.2, ENSG00000235371, GPR137B,
EDARADD, LINC01139, AL359551.1, EXO1, ENSG00000288723, ENSG00000272865, PLD5, ENSG00000289055, ADSS2, TFB2M, CNST, SCCPDH, ZNF692, ZNF692-DT, AL157709.1, LOC124902537, AC025822.2, LINC00705, TUBAL3, GDI2, MIR3155A, MIR3155B, ENSG00000289934, KIN, ATP5F1C,
TAF3, GATA3, ENSG00000237470, PLXDC2, LOC124902388, AC069549.2, ENSG00000289412, ARHGAP12, ENSG00000233825, AL353600.2, AL117336.1, CCNY, ENSG00000271335, LINC02623, AL137026.3, ZNF22-AS1, ZNF22, PARGP1, TIMM23, ARHGAP22, WDFY4, DRGX, TIMM23B-AGAP6, TIMM23B, PARG,
AC022537.1, LOC105378305, IPMK, RHOBTB1, LOC107984236, TMEM26, TMEM26-AS1, HKDC1, TACR2, EIF4EBP2, ENSG00000231471, SYNPO2L-AS1, PLAU, COMTD1, RPS24, ZMIZ1-AS1, AC069540.2, GRID1-AS2, AL157893.2, ENSG00000275015, LOC124902477, PANK1-AS1, AL157396.1, SLC35G1, PLCE1-AS1,
CC2D2B, MORN4, AL513542.1, DNMBP-AS1, CWF19L1, SFXN3, ENSG00000288844, RNU6-1165P, ARMH3, HPS6, ELOVL3, ARL3, SFXN2, RPEL1, PDCD11, ATP5MK, NEURL1-AS1, SH3PXD2A, GSTO1, CFAP58, CFAP58-DT, AL731574.1, HSPA12A, SHTN1, AC023283.1,
PDZD8, EIF3A, ENSG00000289126, SFXN4, GRK5-AS1, RGS10, BAG3, LINC02930, ACADSB, FAM53B, AL731577.2, ENSG00000289280, EDRF1, AL158835.2, FANK1, JAKMIP3, PWWP2B, ENSG00000226900, ZNF511, ZNF511-PRAP1, IFITM2, ENSG00000288681, POLR2L, PRADX, CDKN1C,
FAM86GP, RRM1, OR52N2, ZNF214, NLRP14, AKIP1, AC011092.3, USP47, MIR6124, FAR1, RRAS2, SOX6, MRGPRX3, ENSG00000212789, ENSG00000281880, WT1-AS, WT1, ENSG00000255207, ENSG00000255161, ENSG00000255427, AL136146.2, AC087521.4, C11orf96, TP53I11, PRDM11,
ENSG00000289990, ARFGAP2, ACP2, RN7SL652P, FNBP4, PTPRJ, SLC43A3, ENSG00000288788, ENSG00000254952, MS4A6A, MYRF, LINC02733, TEX54, LGALS12, RPS16P6, ENSG00000270775, TIGD3, ENSG00000289231, ENSG00000289259, ENSG00000289883, KLC2, LOC124902694, BRD9P1, AP001107.5, NPAS4,
PC, C11orf86, SYT12, PPP1CA, PTPRCAP, NDUFV1, NDUFV1-DT, ENSG00000231793, ENSG00000289908, CHKA, ENSG00000255236, AP003071.3, AP007216.1, ENSG00000255539, FAM86C1P, ENSG00000291186, IL18BP, INPPL1, ENSG00000228286, ENSG00000256448, DNAJB13, UCP2, AP003717.4, RNF169, NEU3,
GDPD5, ENSG00000255115, TMEM126A, ENSG00000254794, FAT3, SRSF8, ENSG00000245552, PDGFD, RNU6-277P, ELMOD1, EXPH5, C11orf52, ENSG00000255286, PTS, ZPR1, APOC3, CEP164, AP000892.1, TMPRSS4, MPZL2, ENSG00000280032, AP001267.4, CBL, LOC107984399, GRIK4,
TBCEL, SC5D, BLID, AP001970.1, ZNF202, ENSG00000290080, OR8X1P, OR8B10P, SIAE, DDX25, PUS3, ENSG00000255027, ENSG00000257271, LOC105369558, KCNJ5, SNX19, ENSG00000285735, SLC6A12, CACNA2D4, ENSG00000256902, ITFG2, ENSG00000258325, NRIP2, FOXM1, RHNO1,
ENSG00000283138, ENSG00000118976, CCND2-AS1, ENSG00000290063, AC005845.1, TNFRSF1A, IFFO1, CDCA3, ENSG00000111671, RPL13P5, LRRC23, U47924.3, SLC2A14, RPS20P29, SLC2A3, ENSG00000256004, RIMKLB, KLRG1, AC009533.3, AC009533.4, KLRC2, ENSG00000255641, ENSG00000255790, RNU7-60P, BORCS5,
LOH12CR2, DUSP16, AC022276.1, AC092112.1, ART4, PDE3A, ST8SIA1, KRAS, AC022509.4, AC009511.2, DDX11, DDX11-AS1, PKP2, ZCRB1, TWF1, SLC38A1, AC025031.4, ADCY6-DT, AQP6, FIGNL2-DT, FIGNL2, ACVR1B, AC025259.1, KRT78, ENSG00000241146,
TNS2, TNS2-AS1, SPRYD3, MYG1, COPZ1, ORMDL2, SARNP, MMP19, PYM1, CDK2, PMEL, AC025162.1, ESYT1, RNF41, MIP, INHBC, LOC124902947, B4GALNT1, OS9, USP15, MIR6125, DPY19L2, KICS2, ENSG00000225422, ENSG00000251301,
ENSG00000289173, TPH2, GLIPR1L2, ZDHHC17, PAWR, METTL25, CCDC59, MTCH2P2, PLEKHG7, ENSG00000257512, ENSG00000258271, ENSG00000289510, ENSG00000285030, RN7SL88P, CFAP54, ENSG00000257580, GOLGA2P5, GAS2L3, UTP20, AC010205.1, ENSG00000257994, LINC02401, AC025265.2, AC012555.2, NT5DC3,
ENSG00000257327, NFYB, TXNRD1-AS1, EID3, C12orf75-AS1, MTERF2, AC078929.1, CRY1, SSH1, AC007637.1, LINC01486, GIT2, ATXN2-AS, TMEM116, AC078880.1, LINC00173, FBXW8, CIT, RNU4-1, UNC119B, P2RX7, ANAPC5, MIR7107, TMEM120B, HPD,
CFAP251, ZCCHC8, AC127002.2, HCAR2, DENR, HIP1R, ENSG00000280138, ATP6V0A2, ENSG00000278973, AACS, ENSG00000256292, RIMBP2, RNA5SP377, SNORA49, GALNT9, ENSG00000279704, P2RX2, ZMYM2, IFT88, LOC105370103, EEF1AKMT1, XPO4, SKA3, MRPL57, MICU2,
MIPEP, PCOTH, SPATA13, LOC105370122, CDK8, LINC00543, SLC46A3, KATNAL1, ENSG00000234535, LINC02343, CCDC169, CCDC169-SOHLH2, UFM1, LINC00571, TNFSF11, DNAJC15, ENSG00000230731, AL138963.1, AL359880.1, SUCLA2-AS1, ENSG00000287599, SETDB2, EBPL, SERPINE3, TMEM272,
ENSG00000285444, NEK5, LOC101929657, CKAP2, CKAP2-DT, DIAPH3, NDFIP2, NDFIP2-AS1, SLITRK1, GPC6, AL354811.1, GPR180, CLDN10, CLDN10-AS1, DZIP1, HS6ST3, STK24, ENSG00000224418, TMTC4, ENSG00000289594, LINC00460, ARGLU1, AL157762.1, IRS2, ENSG00000279237,
MCF2L, LDHBP1, TEP1, RNASE6, METTL17, LOC101929718, TRAV14DV4, TRAJ43, TRAJ42, TRAJ41, TRAJ30, TRAJ29, TRAJ6, ENSG00000280129, LOC105370705, ENSG00000288931, SLC7A8, RNF212B, NGDN, THTPA, DHRS4L1, MDP1, ENSG00000260669, CMA1, SCFD1,
AP4S1, STRN3, SNX6, ENSG00000151327, FOXA1, TTC6, CLEC14A, FANCM, PYGL, TRIM9, TMX1, LINC02331, PSMA3, DAAM1, SNAPC1, PPP2R5E, AKAP5, SPTB, PLEK2, DCAF5, ADAM21, SYNJ2BP, SYNJ2BP-COX16, ENSG00000275630, DPF3,
RN7SL586P, MIR4505, VRTN, MIR4709, LTBP2, ENSG00000259687, ENSG00000289844, IFT43, TMEM63C, TSHR, EFCAB11, ENSG00000259053, TDP1, CCDC88C-DT, ENSG00000258446, LGMN, UNC79, ENSG00000275161, MARK3, AL049840.5, ZFYVE21, AL132712.1, ATP5MJ, ZBTB42, AL512356.4,
ENSG00000276141, ENSG00000290399, ENSG00000291258, ENTREP2, ZNF770, ENSG00000289289, KNSTRN, RMDN3, NDUFAF1, PLA2G4E, STARD9, SLC28A2-AS1, AC051619.11, ENSG00000179362, BLOC1S6, ENSG00000260170, LOC124900354, SLC24A5, AC068726.1, RPL7AP75, BNIP2, ENSG00000259238, CIAO2A, SNX22, AC100830.3,
AC069368.2, LINC01169, C15orf61, IQCH-AS1, MAP2K5, MAP2K5-DT, PIAS1, EWSAT1, ENSG00000259496, ADPGK-AS1, LOXL1, STOML1, PML, MIR4513, SCAMP2, RPP25, ENSG00000246877, RCN2, LOC105370906, AC104758.2, IREB2, ENSG00000259642, AC016705.3, ABHD17C, AC026956.2,
AP3B2, WHAMM, ENSG00000259375, ENSG00000259195, ABHD2, AC013565.3, IDH2, CRTC3, LOC105370969, HDDC3, ENSG00000258665, ENSG00000288872, IGF1R, ENSG00000282907, RHOT2, STUB1, STUB1-DT, AL031716.1, ENSG00000260702, TPSG1, TELO2, IFT140, NUBP2, SPSB3, IGFALS,
HAGH, FAHD1, NDUFB10, ABCA3, ABCA17P, TEDC2, ENSG00000260874, TBC1D24, ATP6V0C, ENSG00000259784, PDPK1, ENSG00000289222, BICDL2, AC108134.3, AC025283.2, CREBBP, ENSG00000262703, ENSG00000262420, TXNDC11, ENSG00000175604, AC010333.3, ERCC4, ENSG00000262097, PDXDC1, LOC124903658,
VPS35L, IQCK-AS1, GPRC5B, DCUN1D3, MOSMO, AC092119.3, NDUFAB1, LCMT1, LCMT1-AS1, NUPR1, ENSG00000278665, ENSG00000278725, ENSG00000291188, AC009093.4, SLC7A5P1, MAPK3, ZNF768, ENSG00000278922, PHKG2, AC135050.5, VPS35, ENSG00000260782, GPT2, DNAJA2, DNAJA2-DT,
CNEP1R1, ENSG00000205414, ENSG00000261190, IRX3, CPNE2, ENSG00000260148, CSNK2A2, RNU6-269P, CES3, MATCAP1, ENSG00000262691, ZDHHC1, AC027682.5, ENSG00000261884, ENSG00000289991, SLC7A6OS, PRMT7, PDPR, VAC14, ENSG00000260156, ENSG00000289937, PMFBP1, ENSG00000279757, AC009053.2, PDPR2P,
AC099508.1, GABARAPL2, CNTNAP4, PKD1L2, GAN, ENSG00000289067, ENSG00000279841, ENSG00000261235, RN7SKP190, MBTPS1, CRISPLD2, MIR5093, CLMB, AC135012.2, LINC02188, ENSG00000289336, C16orf95, C16orf95-DT, SLC7A5-AS1, SLC7A5, AC138512.1, MIR5189, ENSG00000287351, VPS9D1, SPIRE2,
TLCD3A, MIR22, RPA1, SMYD4, AC090617.1, CAMKK1, P2RX1, PSMB6, ENSG00000230201, ENSG00000262678, SCIMP, DERL2, MIS12, PITPNM3, XAF1, CLEC10A, RPL7AP64, DVL2, GABARAP, ENSG00000279641, GPS2, TMEM95, ENSG00000280046, RNF227, ENSG00000288993,
VAMP2, SNORD118, LINC00324, MYH10, AC084167.1, ENSG00000279660, RAI1, MIEF2, ENSG00000289213, ALDH3A1, ENSG00000263788, AC010761.5, ERAL1, PHF12, ENSG00000178082, AC023389.1, AC005562.1, ENSG00000248121, ENSG00000290395, AC138207.4, MIR4733HG, MIR4733, EVI2B, ENSG00000265118, SUZ12,
RHBDL3, ENSG00000266718, MYO1D, CCL8, AC022903.1, CCT6B, ZNF830, ENSG00000289211, RDM1, CCL14, CCL23, AC243829.1, SYNRG, AC243585.2, LOC100287808, PSMB3, LRRC37A11P, ENSG00000266013, RDM1P5, PLXDC1, MIEN1, LRRC3C, AC090844.2, MSL1, RNA5SP441,
CNP, KAT2A, ATP6V0A1, AC067852.3, CNTD1, COA3, RNU6-287P, LOC124904138, ENSG00000237888, WHSC1L2P, ENSG00000267604, MPP2, LSM12, HDAC5, FZD2, CCDC43, ENSG00000279879, FAM187A, PLEKHM1, ITGB3, ENSG00000259753, NPEPPS, LRRC46, SCRN2, MIR10A,
HOXB6, AC027801.3, SPATA20, ABCC3, PCTP, AKAP1, AC015813.1, RNFT1, RNFT1-DT, LOC100996660, AC025048.7, SEPTIN7P12, LINC02875, AC080038.2, MARCHF10-AS1, TACO1, ENSG00000279369, POLG2, ENSG00000291117, LRRC37A3, ENSG00000264057, ENSG00000272006, AXIN2, MAP2K6, LINC01483,
COG1, AC097641.2, AC103809.1, AC064805.1, NAT9, SLC38A12, GRIN2C, ATP5PD, KCTD2, ENSG00000265342, AC087749.2, EVPL, RNF157, PRPSAP1, SNORD1B, SNORD1A, ST6GALNAC2, PGS1, RNU6-638P, USP36, CBX8, AC100791.1, CCDC40, ENSG00000289689, NPTX1,
CHMP6, BAIAP2-DT, BAIAP2, ANAPC11, NPB, RAC3, FASN, AC129510.1, USP14, ENSG00000288533, DLGAP1-AS3, DLGAP1, LINC00667, ENSG00000264575, AP001496.2, EPB41L3, ENSG00000266955, ENSG00000267239, LDLRAD4-AS1, ROCK1, AC027449.1, AC104961.1, AC007996.1, ENSG00000265888, RNF138,
CCDC178, ZSCAN30, ZNF271P, AC011815.1, EPG5, CFAP53, MIR4529, ALPK2, AC105094.2, ENSG00000260440, ENSG00000289724, CDH7, CCDC102B, LINC01910, ENSG00000289131, AC090398.2, ENSG00000279397, AC021594.1, PLPP2, FSTL3, TMEM259, CNN2, FAM174C, TCF3, ATP8B3,
SPPL2B, LSM7, TLE2, PIP5K1C, EEF2, MAP2K2, AC011498.3, HDGFL2, AC005594.1, KDM4B, NDUFA11, ENSG00000267740, RFX2-AS1, ENSG00000284490, CLPP, AC011491.3, RPL7P50, STXBP2, AC008763.1, EVI5L, CD320, ZNF414, ENSG00000267490, PIN1, PIN1-DT,
OLFM2, CARM1, SMARCA4, SPC24, ZNF627, ZNF833P, ZNF439, ZNF433, ENSG00000213297, ZNF625, AC018761.2, DNASE2, SYCE2, FARSA, RAD23A, CACNA1A, PALM3, ASF1B, ADGRE5, PKN1, EPHX3, BRD4, AKAP8, AC005785.1, RASAL3,
UCA1, RAB8A, FAM32A, GTPBP3, TMEM221, SLC27A1, ENSG00000279172, IQCN, SUGP2, ARMC6, TM6SF2, ENSG00000267629, SUGP1, MAU2, LPAR2, ZNF14, ZNF682, ZNF430, ZNF493, ZNF100, ZNF730, ZNF254, AC020905.1, ZNF507, GPATCH1,
PEPD, ZNF30, ENSG00000270876, CD22, LINC01766, ZBTB32, ENSG00000267786, ZNF146, ZNF565, ZNF850, ZNF850-DT, ZNF527, ZNF570, ZNF569, ZNF607, ENSG00000267552, YIF1B, CATSPERG, RASGRP4, ACTN4, AC022144.1, ENSG00000290031, AC011445.2, ZNF546, LTBP4,
HNRNPUL1, ATP1A3, ENSG00000285505, ENSG00000267173, ZNF285, AC005757.1, ENSG00000267395, LOC93429, AC093503.2, DACT3-AS1, SAE1, ENSG00000278999, NOP53-AS1, AC011466.3, ZNF114, ENSG00000268186, TMEM143, GRIN2D, HSD17B14, AC026803.1, CGB2, ENSG00000268157, RPL13A, COX6CP7, PTOV1,
PTOV1-AS1, ZNF473CR, ZNF473-AS1, ENSG00000287001, AC008655.2, GARIN5A, EMC10, SIGLEC10, ZNF577, ZNF649-AS1, ZNF649, ZNF615, ZNF836, ENSG00000267827, AC010320.1, ZNF880, ZNF528, ZNF528-AS1, ZNF611, ZNF600, ZNF320, ZNF813, DPRX, LENG1, ENSG00000224579,
LENG8, LENG8-AS1, LILRA2, ENSG00000238094, TNNT1, ENSG00000267110, LOC124904795, LINC01864, ZNF444, ZIK1, ZNF418, ZNF329, ZNF8-ERVK3-1, ZNF8-DT, ZNF8, SH3YL1, ENSG00000223751, LINC01115, ENSG00000289136, RSAD2, CMPK2, GRASLND, ENSG00000290050, KIDINS220, ASAP2,
IAH1, HPCAL1, FLJ33534, CIMIP5, ENSG00000235911, APOB, LOC100507562, WDCP, ENSG00000276087, ENSG00000232963, RNU6-936P, AC013403.2, IFT172, FNDC4, LINC01460, TRMT61B, YPEL5, LBH, ENSG00000280154, GALNT14, LTBP1, ENSG00000285925, QPCT, LINC02898, AC013480.1,
EML4, EML4-AS1, LINC01126, AC009236.2, SRBD1, TTC7A, AC092839.2, CCDC88A, SANBR, ETAA1, LINC01829, LINC01812, PNO1, DNAAF10, LINC01890, TGFA, VAX2, ENSG00000277764, NAT8, ENSG00000287250, LOXL3, AC022210.2, TGOLN2, ENSG00000290110, VAMP8,
RN7SKP83, ENSG00000266931, IGKV2-30, AC027612.5, ENSG00000287362, ANKRD39, RNA5SP101, ANKRD36, UBTFL6, TMEM131, MGAT4A, ENSG00000270699, RFX8, IL1R2, LOC124900520, ST6GAL2, GCC2, ENSG00000278962, ENSG00000289035, AC110769.1, ENSG00000226856, STEAP3, TMEM37, ENSG00000270798, TSN,
PROC, LINC03124, UBXN4, SFXN4P1, ENSG00000273537, ENSG00000277444, LINC01911, EPC2, ENSG00000228236, CACNB4, AC079790.1, FMNL2, AC011901.1, CYTIP, CD302, AC009961.4, GRB14, ERICH2, ENSG00000234350, ENSG00000279160, IFT70B, OSBPL6, ENSG00000260742, FAM171B, SLC40A1,
ENSG00000213110, MOB4, MTND5P25, SNORD70, ENSG00000289490, AC080075.1, LOC100287498, PARD3B, ADAM23, AC007879.2, SPAG16, ENSG00000196096, PECR, TMEM169, LINC01963, DIRC3, TTLL4, CNPPD1, ENSG00000290093, GLB1L, LOC105373888, ENSG00000231802, SERPINE2, MIR4439, IRS1,
AC010735.2, CHRNG, ENSG00000237126, ENSG00000279218, ARL4C, GBX2, COPS8, COPS8-DT, UBE2F, DUSP28, MAB21L4, MTERF4, ENSG00000289253, BOK, LOC105373974, ENSG00000233806, ENSG00000289556, TRIB3, AL110114.1, EBF4, DNAAF9, SPEF1, AL031670.1, RPL7AP12, PRND,
TRMT6, MCM8, ENSG00000286235, FERMT1, TMX4, ENSG00000229766, LAMP5, LAMP5-AS1, BTBD3, SNRPB2, AL034428.1, RALGAPA2, LOC124904963, GZF1, NAPB, LOC124904965, ABHD12, MCTS2, ABALON, DNMT3B, ENSG00000237662, ZNF341, LOC124904890, ZNF341-AS1, PIGU,
NCOA6, GGT7, ENSG00000235214, EIF6, ERGIC3, RNU6-759P, PHF20, EPB41L1, MYL9, CTNNBL1, RN7SL237P, PPP1R16B, SACK1D, TOX2, HNF4A, TTPAL, WFDC2, UBE2C, TNNC2, SLC12A5-AS1, CDH22, AL031666.3, PREX1, RNF114, BCAS4,
ENSG00000236352, CYP24A1, CASS4, ENSG00000218018, AL050327.1, GNAS, FAM217B, PPP1R3D, ENSG00000130703, LAMA5, RPS21, RPS21-DT, CABLES2, SLCO4A1-AS1, MRGBP, MIR124-3, ENSG00000273047, MIR647, MIR1914, MYT1, ENSG00000275945, APP-DT, AP001596.1, ADAMTS1, ENSG00000249209,
ENSG00000288711, CLDN14-AS1, ENSG00000289221, ENSG00000223741, ENSG00000289404, ENSG00000205622, ENSG00000289445, GET1, ENSG00000227702, RNA5SP492, PKNOX1, AP001631.1, TSPEAR-AS1, ENSG00000289511, SLC25A18, MICAL3, DGCR2, AC004471.1, CLTCL1, ENSG00000287146, RPL8P5, TANGO2, ZDHHC8, LINC00896, ENSG00000233720,
IGLV9-49, PRAME, PRAME-AS, LOC124900476, C22orf15, SLC2A11, AP000350.5, AL121885.1, ENSG00000227838, Z93930.3, MTMR3, GAL3ST1, ENSG00000214125, DRG1, AL008719.1, APOL2, APOL1, ENSG00000235237, RN7SL385P, TRIOBP, MIR6820, Z98749.1, ENSG00000291015, TPTEP2-CSNK1E, KDELR3,
ENSG00000288106, AL031590.1, SNORD83B, TAB1, SACK1F, ENSG00000261202, MIR6889, ENSG00000182057, SIRAL2, WNT7B, AL121672.1, TTC38, Z97192.3, ENSG00000289947, BHLHE40-AS1, AC037193.1, ENSG00000180385, BRK1, IRAK2, SEC13, TSEN2, ENSG00000228242, ENSG00000290044, AC087591.1, MRPS25,
RBSN, ENSG00000289750, DPH3, OXNAD1, AC091493.1, SATB1, ENSG00000228956, KAT2B, NEK10, EOMES, KLHL25P1, CNOT10, RNU6-1301P, VILL, PLCD1, ACVR2B-AS1, RNU6-1227P, ENSG00000230757, ZNF621, HIGD1A, ENSG00000280571, ENSG00000232375, SNRK, ANO10, AC104187.1,
ZNF445, AC099782.2, FYCO1, ENSG00000288717, ENSG00000288718, ENSG00000280173, ELP6, CCDC51, TMA7, UQCRC1, PRKAR2A, PRKAR2A-AS1, MIR425, QRICH1, ENSG00000290315, AMIGO3, TRAIP, MON1A, SEMA3B, AC096920.1, ABHD14B, ACY1, ENSG00000280003, ACTR8, LRTM1,
ERC2, KCTD6, AC116036.2, LMOD3, SAMMSON, EIF4E3, AC134508.2, ZNF717, CHMP2B, ST3GAL6, ENSG00000239445, NXPE3, LINC01990, USF3, UPK1B, TMEM39A, POPDC2, CFAP91, ENSG00000285585, HCLS1, CCDC14, ROPN1, ITGB5, ALG1L1P, ABTB1,
GATA2, ACAD9, ACAD9-DT, ENSG00000289351, EFCAB12, LINC02014, NUDT16-DT, NPHP3, NPHP3-AS1, NPHP3-ACAD11, RYK, ENSG00000214289, DZIP1L, NME9, NMNAT3, PCOLCE2, AC018450.2, PLSCR4, PLSCR2, CP, AC117386.2, MME, PLCH1, AC104472.1, MISO1,
ENSG00000240875, SCHIP1, IL12A-AS1, TRIM59, TRIM59-IFT80, B3GALNT1, GPR160, TNFSF10, GNB4, RPL29P34, ENSG00000278026, MCF2L2, KLHL6-AS1, AC131235.3, CLCN2, CHRD, ENSG00000289500, ENSG00000226652, ENSG00000223803, ST6GAL1, ENSG00000288979, APOD, ENSG00000260261, MELTF, ENSG00000251535,
ENSG00000248564, ABCA11P, TACC3, POLN, HAUS3, ENSG00000290263, AL121750.1, SLC75A1, HTT-AS, ENSG00000270090, LYAR, ZBTB49, STX18, STX18-AS1, STK32B, WFS1, MAN2B2, GRPEL1, LOC105369250, ENSG00000289865, ENSG00000250573, AC099550.1, MIR218-1, TBC1D19, AC027607.1,
FAM114A1, MIR574, WDR19, ENSG00000249207, UGDH, UGDH-AS1, SMIM14, SMIM14-DT, PDS5A, ENSG00000260519, GNPDA2, RPL21P52, TXK, FRYL, DCUN1D4, SPATA18, USP46, USP46-DT, SRP72, ENSG00000289393, REST, NOA1, AC105390.1, CENPC, SULT1B1,
SULT1E1, JCHAIN, RNU6-784P, SLC4A4, ENSG00000250339, AC093677.2, BTC, PARM1, NAAA, ANTXR2, ENSG00000284516, HNRNPD, ENSG00000272677, HNRNPDL, COQ2, RPL31P24, RNU6-112P, SNCA, SNCA-AS1, AC019131.1, HADH, LEF1-AS1, SEC24B-AS1, PLA2G12A, AC053545.1,
AFG2A, NUDT6, ENSG00000289869, LINC02615, AC131956.2, ENSG00000145391, HHIP, HHIP-AS1, ANAPC10, ABCE1, ENSG00000285713, MIR4799, DCLK2, AC093599.1, AC106865.2, ENSG00000251171, LOC124900818, AC099343.2, ENSG00000286256, UFSP2, CFAP96, CCDC110, ENSG00000249679, ENSG00000250971, LPCAT1,
MTRR, FASTKD3, ENSG00000280017, AC026785.3, LINC02217, RNU6-1079P, SPEF2, LIFR, ENSG00000250629, MROH2B, ENSG00000286656, ENSG00000289206, TMEM267, AC114956.3, ARL15, ENSG00000288957, ENSG00000249069, MTREX, DHX29, MAP3K1, PLK2, GAPT, PDE4D-AS1, ENSG00000251682, ADAMTS6,
AC093523.1, GTF2H2C, FOXD1, ENSG00000251604, F2R, ENSG00000225407, SCAMP1, RPS23, XRCC4, TMEM167A, CETN3, CETN3-AS1, LYSMD3, ADGRV1, FAM81B, RFESD, FAM174A, FAM174A-DT, NUDT12, TSLP, CAMK4, PGGT1B, AC008494.3, ATG12, AP3S1,
SEMA6A, DMXL1, ENSG00000249494, LOX, PPIC, ENSG00000249996, AC025465.1, ENSG00000250602, MARCHF3, AC011416.3, CDC42SE2, AFF4, SKP1, ENSG00000273345, CAMLG, PITX1-AS1, SMAD5, FAM13B, ENSG00000246323, SNORD63, LRRTM2, AC008667.3, AC008667.4, CD14, ENSG00000288892,
PCDHGC3, PCDH12, ENSG00000249881, PRELID2, ARSI, TCOF1, SMIM3, CCDC69, CLMAT3, MIR3142, DOCK2, FGF18, AC008429.3, ENSG00000251670, MIR4634, NOP16, HIGD2A, RNF44, CDHR2, TSPAN17, DOK3, AACSP1, MAPK9-DT, EXOC2, ENSG00000271727,
SERPINB1, SLC22A23, ENSG00000216657, AL031123.2, AL138885.2, AL138885.3, ERVFRD-1, AL139807.1, ENSG00000287626, CDKAL1, ENSG00000260455, AL031775.1, AL160400.1, AL133268.3, ENSG00000234816, H2BC3, H2BC8, H2AC8, H2AC9P, H1-3, ENSG00000290055, LOC105374988, H2AC11, PGBD1, HLA-J,
ENSG00000237669, DHX16, ENSG00000237775, SFTA2, ENSG00000233529, PSORS1C2, ENSG00000204528, ENSG00000255726, ENSG00000229836, LTA, ENSG00000289406, NCR3, EHMT2, ZBTB12, ATF6B, FKBPL, TSBP1, KIFC1, BAK1, MIR7159, ATP6V1FP1, ANKS1A, RPL10A, MIR5690, MAPK13,
AL122034.1, ENSG00000229559, GLO1, RNU6-643P, AL365205.4, FRS3, C6orf132, TBCC, ENSG00000216775, RPL31P28, RAB23, ENSG00000289911, PHF3, FAM135A, FAM135A-AS1, SDHAF4, KHDC1, CDC50A, RPL26P20, MYO6, IRAK1BP1, CYB5R4, TBX18, NT5E, ENSG00000213204,
CFAP206, SLC35A1, LYRM2, ENSG00000226455, ENSG00000260271, COQ3, POPDC3, RNU6-117P, MIR587, ENSG00000286691, ENSG00000220506, MARCKS, MROCKI, HDAC2, TSPYL1, RWDD1, ENSG00000289304, MCM9, AL137009.1, RNU4-35P, HSF2, ENSG00000277408, RSPO3, ARHGAP18, SLC18B1

Transcription factor: RELA (RELA proto-oncogene, NF-kB subunit)
